Phenotype: paravertebral ganglia hyperplasia
Species: Mus musculus
Database: Mouse Genome Informatics, Mammalian Phenotype annotations of single-gene genotypes
Description: increase in the number of normal cells in normal arrangement in the paravertebral ganglia, typically resulting in increased size
Identifier: MP:0001009
Synonyms: hyperplastic paravertebral ganglia
Parent terms: is a abnormal paravertebral ganglion morphology

Genes whose perturbation gives this phenotype (1):
- Nf1 (neurofibromin 1): Nf1<tm1Fcr>/Nf1<tm1Fcr> PMID:7926784
